Transcription factor: HES4 (hes family bHLH transcription factor 4)
Species: Homo sapiens
Database: ChEA3, Enrichr query co-occurrence library
Content: the 300 genes that most often appear with the factor in gene lists submitted for enrichment analysis

Co-occurring genes (293):
ISG15, BHLHE40, EGR1, GDF15, ID3, IFI6, ATF3, JUN, NCOA3, DUSP5, MT2A, DDIT4, ADM, ISG20, JUNB, GADD45B, HOOK2, IFITM3, IRF7, FOS, IFI27, CXCL8, IFIT2, IFI44L, ITM2C,
IER3, AGRN, CKB, IFITM1, CDKN1A, SLC38A1, HSPB1, IFIT3, CXCL10, ID1, MX1, MDK, BST2, CEBPB, IFITM2, LY6E, IFIT1, IL32, BIRC3, DUSP12, NFKBIA, SMIM29, CCL2, PPP1R15A, TXNIP,
GADD45A, EPSTI1, CSTB, OASL, PMAIP1, JUND, CRIP2, LGALS1, GATD3, IFI44, PXDN, CSRNP1, HERC5, GBP1, SLC7A5, CEBPD, KLF4, TNFSF10, PHLDA2, FOSB, CCN1, CCND1, OAS1, TNFAIP3, SPHK1,
MT1X, HSPA1A, MAFB, ADGRG1, SLC16A3, RSAD2, KLF6, THBS1, STAT1, RHOB, AURKB, G0S2, CXCR4, HES6, DDR2, H1-0, MYC, ZFP36, MLF2, TYMP, HHAT, MELTF, LGALS3BP, VCAN, GBP2,
FSCN1, PTGS2, MARCKSL1, IFI35, ICAM1, VIM, TRIB3, RGS2, OAS3, MAFF, TGFBI, IRF1, HELZ2, S100A10, UPP1, ID2, TNFRSF12A, ERRFI1, SLC2A3, EDN1, AURKAIP1, PLAUR, TRIM22, NEURL1, METRNL,
ABCA1, TIMP1, NAMPT, SOCS3, OAS2, SGK1, CFD, DUSP6, LRIG1, IGFBP3, BCL3, TNFAIP2, CCN2, IGFBP2, VEGFA, INSIG1, WARS1, NR4A2, EFNA1, PHLDA1, SOX4, HSPA1B, H2BC21, TMEM158, PARP9,
BTG1, S100A4, DHRS3, BAMBI, MARCKS, CMPK2, MX2, IL1B, FOSL2, NINJ1, EFNB2, ANGPTL4, ANXA1, FASN, DUSP2, MRPL41, EGR2, BTG2, HMOX1, DDIT3, CYP1B1, H1-2, EMP1, EMP3, RELB,
KLF2, ACTA2, EEF1A2, MRPS12, SOD2, S100A6, IER5, ARID5B, ZFP36L1, LDLR, NIBAN1, IFIH1, PKN1, CAMK2N1, HBEGF, CPA4, FGFR3, TUBB3, PLSCR1, DPYSL2, FOSL1, IFI16, PFKFB3, TRAF3, CNRIP1,
S100A11, CDKN1C, XAF1, SAMD11, H2AC6, GMPR, VGF, STC2, IL7R, BASP1, SERPINE2, PLPPR3, COL1A1, JAG1, GBP5, CXCL2, ABCB1, CDT1, UBE2L6, IGFBP6, FBXO6, PARP14, PHGDH, GBP4, PRSS23,
LONP1, COLEC11, AHNAK, CCL20, TAGLN, LAMP3, PMEPA1, MRTFA, TIMP2, SDC4, NR4A3, RIGI, NUPR1, SOCS1, H2BC5, SQSTM1, MAP3K8, B2M, CSRP2, CNN3, NFKBIZ, EFNA2, PIM3, PLAU, SAMD9,
CXCL1, SAMD9L, TSC22D3, GCH1, ZC3H12A, SERPINB8, SPSB1, IL6, TUBB2A, NCOA7, OSER1, IRF9, TENT5A, SOCS2, F2R, DLL1, MT1E, SERPINE1, REXO2, FTL, NFKB2, PTP4A3, IRS2, DHX58, PARP10,
IER5L, PRNP, DUSP8, STAT2, CITED4, FTH1, CD44, SLC25A21, RGCC, USP18, OPTN, NR4A1, CDC20, TYMS, CITED2, SEC14L2, JUP, LMNA
